ESCRT III complex disassembly (GO:1904903)
Homo sapiens, miEAA, GO Annotations indirect mature

microRNAs (238):
hsa-let-7b-5p, hsa-miR-1-3p, hsa-miR-103a-3p, hsa-miR-107, hsa-miR-10a-5p, hsa-miR-10b-5p, hsa-miR-1183, hsa-miR-122-5p, hsa-miR-1224-3p, hsa-miR-1228-5p, hsa-miR-1236-5p, hsa-miR-124-3p, hsa-miR-1247-3p, hsa-miR-1256, hsa-miR-125b-5p, hsa-miR-126-5p, hsa-miR-1260a, hsa-miR-1260b, hsa-miR-1273h-5p, hsa-miR-1278, hsa-miR-128-3p, hsa-miR-1281, hsa-miR-1290, hsa-miR-1292-3p, hsa-miR-1323,
hsa-miR-1343-3p, hsa-miR-149-3p, hsa-miR-155-5p, hsa-miR-15a-5p, hsa-miR-15b-5p, hsa-miR-16-1-3p, hsa-miR-16-5p, hsa-miR-181a-2-3p, hsa-miR-181a-5p, hsa-miR-181b-5p, hsa-miR-181c-5p, hsa-miR-181d-5p, hsa-miR-1827, hsa-miR-183-3p, hsa-miR-186-5p, hsa-miR-192-3p, hsa-miR-195-5p, hsa-miR-1976, hsa-miR-199a-3p, hsa-miR-199b-3p, hsa-miR-19a-3p, hsa-miR-19b-3p, hsa-miR-216a-3p, hsa-miR-218-5p, hsa-miR-222-5p,
hsa-miR-223-3p, hsa-miR-2278, hsa-miR-23a-5p, hsa-miR-23b-5p, hsa-miR-25-3p, hsa-miR-2682-3p, hsa-miR-26b-5p, hsa-miR-2909, hsa-miR-30b-3p, hsa-miR-30c-1-3p, hsa-miR-30c-2-3p, hsa-miR-3122, hsa-miR-3129-5p, hsa-miR-3167, hsa-miR-3189-5p, hsa-miR-3190-5p, hsa-miR-32-3p, hsa-miR-32-5p, hsa-miR-324-3p, hsa-miR-339-5p, hsa-miR-34b-3p, hsa-miR-3606-5p, hsa-miR-3614-5p, hsa-miR-3622a-3p, hsa-miR-3622b-3p,
hsa-miR-363-3p, hsa-miR-3659, hsa-miR-367-3p, hsa-miR-3681-3p, hsa-miR-3689a-3p, hsa-miR-3689b-3p, hsa-miR-3689c, hsa-miR-3689d, hsa-miR-369-3p, hsa-miR-374c-5p, hsa-miR-377-5p, hsa-miR-383-3p, hsa-miR-3913-5p, hsa-miR-3924, hsa-miR-3926, hsa-miR-3929, hsa-miR-3943, hsa-miR-424-5p, hsa-miR-4262, hsa-miR-4278, hsa-miR-4279, hsa-miR-4310, hsa-miR-4323, hsa-miR-4421, hsa-miR-4433a-3p,
hsa-miR-4452, hsa-miR-4468, hsa-miR-4476, hsa-miR-4478, hsa-miR-4485-5p, hsa-miR-450a-1-3p, hsa-miR-4510, hsa-miR-4519, hsa-miR-455-3p, hsa-miR-4649-3p, hsa-miR-4663, hsa-miR-4668-3p, hsa-miR-4684-5p, hsa-miR-4697-3p, hsa-miR-4698, hsa-miR-4707-3p, hsa-miR-4712-3p, hsa-miR-4714-3p, hsa-miR-4722-3p, hsa-miR-4722-5p, hsa-miR-4728-5p, hsa-miR-4756-3p, hsa-miR-4758-3p, hsa-miR-4765, hsa-miR-4768-3p,
hsa-miR-4775, hsa-miR-4795-3p, hsa-miR-484, hsa-miR-485-5p, hsa-miR-488-3p, hsa-miR-493-5p, hsa-miR-497-5p, hsa-miR-498-5p, hsa-miR-500a-3p, hsa-miR-505-5p, hsa-miR-5094, hsa-miR-5186, hsa-miR-526b-5p, hsa-miR-532-3p, hsa-miR-541-3p, hsa-miR-544b, hsa-miR-548ae-3p, hsa-miR-548ah-3p, hsa-miR-548aj-3p, hsa-miR-548am-3p, hsa-miR-548aq-3p, hsa-miR-548j-3p, hsa-miR-548m, hsa-miR-548o-3p, hsa-miR-548s,
hsa-miR-548x-3p, hsa-miR-555, hsa-miR-5582-3p, hsa-miR-5681a, hsa-miR-5699-3p, hsa-miR-5699-5p, hsa-miR-593-3p, hsa-miR-6077, hsa-miR-6081, hsa-miR-6086, hsa-miR-6127, hsa-miR-6129, hsa-miR-6130, hsa-miR-6133, hsa-miR-6134, hsa-miR-615-3p, hsa-miR-6165, hsa-miR-6499-3p, hsa-miR-6500-3p, hsa-miR-6509-3p, hsa-miR-6513-5p, hsa-miR-6515-3p, hsa-miR-6516-5p, hsa-miR-654-5p, hsa-miR-655-3p,
hsa-miR-660-3p, hsa-miR-665, hsa-miR-6727-3p, hsa-miR-6730-5p, hsa-miR-6732-3p, hsa-miR-6733-3p, hsa-miR-6742-3p, hsa-miR-6747-3p, hsa-miR-6765-3p, hsa-miR-6769a-3p, hsa-miR-6779-5p, hsa-miR-6780a-3p, hsa-miR-6780a-5p, hsa-miR-6781-3p, hsa-miR-6783-3p, hsa-miR-6783-5p, hsa-miR-6785-5p, hsa-miR-6788-5p, hsa-miR-6789-5p, hsa-miR-6791-3p, hsa-miR-6799-5p, hsa-miR-6808-5p, hsa-miR-6818-3p, hsa-miR-6819-3p, hsa-miR-6824-5p,
hsa-miR-6829-3p, hsa-miR-6838-5p, hsa-miR-6849-3p, hsa-miR-6851-5p, hsa-miR-6852-5p, hsa-miR-6873-5p, hsa-miR-6876-5p, hsa-miR-6877-3p, hsa-miR-6880-5p, hsa-miR-6881-3p, hsa-miR-6883-5p, hsa-miR-6884-5p, hsa-miR-6893-5p, hsa-miR-6895-3p, hsa-miR-7-5p, hsa-miR-7106-5p, hsa-miR-7108-3p, hsa-miR-7111-3p, hsa-miR-7157-5p, hsa-miR-7160-5p, hsa-miR-7162-3p, hsa-miR-766-5p, hsa-miR-7847-3p, hsa-miR-7854-3p, hsa-miR-7977,
hsa-miR-8065, hsa-miR-8077, hsa-miR-873-5p, hsa-miR-876-5p, hsa-miR-877-3p, hsa-miR-887-5p, hsa-miR-9-5p, hsa-miR-92a-3p, hsa-miR-92b-3p, hsa-miR-935, hsa-miR-936, hsa-miR-939-3p, hsa-miR-940
